# peroxisome biogenesis disorder 11B

Organism: Xenopus laevis
Source: Alliance of Genome Resources disease annotations
Evidence codes: IEA electronic annotation

A peroxisomal biogenesis disorder that is characterized by the overlapping phenotypes of neonatal adrenoleukodystrophy and infantile Refsum disease and that has material basis in homozygous mutation in the PEX13 gene on chromosome 2p15.

Associated genes (1):
- pex13.L (peroxisomal biogenesis factor 13 L homeolog): implicated via orthology, IEA based on PEX13 (Hsa)

Identifier: DOID:0081439
Synonyms: PBD11B
Parent terms: is a autosomal recessive disease; is a peroxisomal biogenesis disorder
